Disease: KCNH1 associated disorder
Species: Homo sapiens
Database: GenCC gene-disease validity submissions
Identifier: MONDO:0100485

Genes (1):
- KCNH1 (potassium voltage-gated channel subfamily H member 1): definitive (autosomal dominant, ClinGen) PMID:25420144 PMID:25915598; strong (autosomal dominant, Illumina) PMID:18650019 PMID:25420144; strong (autosomal dominant, PanelApp Australia) PMID:33811134
